Ovarian_Maloney07_84genes
Homo sapiens, GeneSigDB

Table 1a. Genes that show decreased expression at the mRNA level in A2780 human ovarian cancer cells treated with 17AAG

Tissue: Ovarian
Study organism: Human
Platform: Custom cDNA Array
Source paper: PMID 17409432, Table1a1

Genes (74):
SSBP1, HNRNPAB, PTGES3, SEC62, ARF4, CCT6A, RPL35, MARCHF6, SUB1, GM2A, RBMX, HAT1, MDH1, ATP5F1C, SSB, SNRPF, HNRNPM, NACA, XRCC5, GNG10, PSMA5, MAMDC2, GJA1, BABAM2, RPL36AL,
ILF2, SYK, ELOB, TMSB4X, IARS1, PTMA, H4C15, RPS16, SNRPE, RPL27A, LDHA, RPS8, CALM1, CLTB, GTF2A2, MAD2L1, CYCS, WRN, CLTA, UBE2C, RSU1, PLK1, RPL30, SNCA, EIF4A1,
ABCD3, SNRPB, YWHAE, HNRNPA1, PRDX4, SMAD5, SYNPO, VDAC3, POLR2L, PA2G4, KPNA2, ZNF43, ATP5ME, RRM2, CA12, TPI1, PRDX3, ABCE1, PSMA7, GNPAT, DYNLL1, PDCD5, CLDN3, SNRPG
